Tat protein binding
Gallus gallus, Gene Ontology annotations

Binding to Tat, a viral transactivating regulatory protein from the human immunodeficiency virus, or the equivalent protein from another virus.

Identifier: GO:0030957
Parent terms: is a RNA polymerase II-specific DNA-binding transcription factor binding
Aspect: molecular function
Evidence codes: IEA electronic annotation

Genes annotated directly: enables, IEA (7):
- CTDP1 (CTD phosphatase subunit 1)
- DLL1 (delta like canonical Notch ligand 1)
- DNAJA1 (DnaJ heat shock protein family (Hsp40) member A1)
- GABARAPL1 (GABA type A receptor associated protein like 1)
- MDFIC (MyoD family inhibitor domain containing)
- SMARCA4 (SWI/SNF related, matrix associated, actin dependent regulator of chromatin, subfamily a, member 4)
- SMARCB1 (SWI/SNF related, matrix associated, actin dependent regulator of chromatin, subfamily b, member 1)
